microRNA set: regulation of Golgi organization
Species: Homo sapiens
Database: miEAA, miRPathDB GO Biological process mature

microRNAs (10):
hsa-miR-130a-3p, hsa-miR-139-5p, hsa-miR-224-5p, hsa-miR-448, hsa-miR-4761-3p, hsa-miR-494-3p, hsa-miR-550a-3p, hsa-miR-573, hsa-miR-6786-3p, hsa-miR-9-3p
